GO term: guanylate cyclase regulator activity
Species: Sus scrofa
Database: Gene Ontology annotations
Description: Modulates the activity of guanylate cyclase.
Identifier: GO:0030249
Parent terms: is a cyclase regulator activity
Child terms with annotated genes: guanylate cyclase activator activity (5)
Aspect: molecular function
Evidence codes: IEA electronic annotation

Genes annotated directly (2):
- GUCA1B (guanylate cyclase activator 1B): enables, IEA
- GUCA1A (guanylate cyclase activator 1A): enables, IEA

Further genes annotated to more specific terms (3):
GUCA2A, GUCA2B, NCS1
